negative regulation of DNA metabolic process
Rattus norvegicus, Gene Ontology annotations

Any process that stops, prevents, or reduces the frequency, rate or extent of the chemical reactions and pathways involving DNA.

Identifier: GO:0051053
Synonyms: down regulation of DNA metabolic process; down-regulation of DNA metabolic process; downregulation of DNA metabolic process; negative regulation of DNA metabolism
Parent terms: is a negative regulation of macromolecule metabolic process; is a negative regulation of nucleobase-containing compound metabolic process; is a regulation of DNA metabolic process
Regulates: negatively regulates DNA metabolic process
Child terms with annotated genes: negative regulation of DNA replication (22); negative regulation of telomere maintenance (36); negative regulation of DNA repair (40); negative regulation of DNA recombination (52); negative regulation of mitochondrial DNA metabolic process (2); negative regulation of DNA catabolic process (5); negative regulation of t-circle formation (3); negative regulation of DNA biosynthetic process (32)
Aspect: biological process
Evidence codes: IEA electronic annotation; ISO sequence orthology

Genes annotated directly (3):
- Lig3 (DNA ligase 3): involved in, IEA
- Sub1 (SUB1 regulator of transcription): involved in, ISO
- Tp53 (tumor protein p53): involved in, IEA

Further genes annotated to more specific terms (134):
H1f8, Pot1, Gja1, Nppc, Tp53bp1, Hcrt, Rgn, Slx4, Tinf2, Inppl1, Chek1, Enpp7, Xrcc4, Atr, Niban2, Twist1, Atg7, Nbn, Gmnn, Parp1, Parpbp, Mre11, Pds5a, C1qbp, Rtel1,
Ndfip1, H1f0, Nmnat1, Cyren, Xrcc1, Hils1, Fancb, Mlh1, Exosc10, Dnajc2, Hnrnpa1, Ubqln4, Mapk15, Ahr, H1f5, Hnrnpc, Nat10, Dffa, Tspyl2, Terf2, Atm, Ercc6, Terf1, Gnl3l, Ogg1,
Hsf1, Ankle1, Mad2l2, Mcrs1, H1f1, Cgas, Firrm, Rad17, Shld1, Src, Ankrd1, Smchd1, Rad18, Rnf169, Ercc1, Pam16, Polq, H1f10, Radx, Acd, Fbh1, Tnks2, Dusp1, Pif1, Slfn9,
Kmt5a, Cdt1, Tnks, Blm, Plk1, Recql5, Klhl15, Aunip, Nudt16l1, H1f4, Fignl1, Senp3, Dcp2, Shld3, Kcnk2, Ten1, Rad50, Rps3, Rps3l1, Rif1, Otub1, H4f3, Dynll1, Hmgb1, Smg6,
Xrcc5, Shld2, Abl1, Tent4b, Hnrnpu, Pinx1, Wapl, Ctc1, Tipin, H1f6, Fbxo5, Kat5, Mir221, Bcl6, Csnk2a1, Timeless, Terf2ip, Gtpbp4, Pml, Hmga2, Dffb, Msh6, Cdkn1a, Msh3, Ercc4,
Stn1, Foxp3, Slx1b, Dach1, H1f7, H1f2, Msh2, Helb, Parp3
